Nrgn
Mus musculus, miEAA, miRTarBase mature

microRNAs (2):
mmu-miR-149-5p, mmu-miR-24-3p
